# papillary thyroid carcinoma

Organism: Homo sapiens
Source: Harmonizome dataset HPO Gene-Disease Associations
Set type: phenotype
Association: gene-phenotype associations by mapping disease genes to disease phenotypes
Measurement: association by data aggregation

A thyroid carcinoma that is characterized by the small mushroom shape of the tumor which has a stem attached to the epithelial layer. (Human Disease Ontology, DOID_3969)

Genes (11):
APC, CCDC6, DICER1, GOLGA5, JAG1, NCOA4, PCM1, PRKAR1A, SDHB, TRIM24, TRIM33

Link: http://compbio.charite.de/hpoweb/showterm?id=HP:0002895
